Kinase: CSNK1G2 (casein kinase 1 gamma 2)
Species: Homo sapiens
Database: PTMsigDB
Category: kinase substrate sites from in vitro kinase-to-phosphosite screens

Substrates and sites (126):
- STRN (striatin): S215
- PDIA3 (protein disulfide isomerase family A member 3): S474
- HSPH1 (heat shock protein family H (Hsp110) member 1): S811
- NAP1L4 (nucleosome assembly protein 1 like 4): S12; S121; S125
- VCP (valosin containing protein): S13; S197
- SMARCA4 (SWI/SNF related BAF chromatin remodeling complex subunit ATPase 4): S699
- RANBP2 (RAN binding protein 2): S2493
- MPHOSPH10 (M-phase phosphoprotein 10): S171
- LRRFIP1 (LRR binding FLII interacting protein 1): S710; S712
- WDR44 (WD repeat domain 44): S199
- CSNK1G2 (casein kinase 1 gamma 2): S33; S366; T367
- PRDX6 (peroxiredoxin 6): S186
- PPA2 (inorganic pyrophosphatase 2): S313; S316
- MDH1 (malate dehydrogenase 1): S243
- NAP1L1 (nucleosome assembly protein 1 like 1): S10
- RNF14 (ring finger protein 14): S18
- ATP5F1A (ATP synthase F1 subunit alpha): S53
- DHX9 (DExH-box helicase 9): S125
- ITPA (inosine triphosphatase): S53
- PPP6R3 (protein phosphatase 6 regulatory subunit 3): S537
- FIP1L1 (factor interacting with PAPOLA and CPSF1): S422
- MCM3 (minichromosome maintenance complex component 3): S704
- SET (SET nuclear proto-oncogene): S140; S108
- TTC1 (tetratricopeptide repeat domain 1): S89
- MAPK1IP1L (mitogen-activated protein kinase 1 interacting protein 1 like): S6
- ARHGEF2 (Rho/Rac guanine nucleotide exchange factor 2): S948
- LARP1 (La ribonucleoprotein 1, translational regulator): S554
- EAPP (E2F associated phosphoprotein): S55
- PDE3A (phosphodiesterase 3A): S1103
- TOPBP1 (DNA topoisomerase II binding protein 1): S492
- TNRC6B (trinucleotide repeat containing adaptor 6B): S245
- TMOD3 (tropomodulin 3): S25
- PEX14 (peroxisomal biogenesis factor 14): S292
- SMARCA5 (SNF2 related chromatin remodeling ATPase 5): S825
- FASN (fatty acid synthase): S207
- KLHDC4 (kelch domain containing 4): S387
- CDK11B (cyclin dependent kinase 11B): S277
- ILF3 (interleukin enhancer binding factor 3): S190
- LEO1 (LEO1 component of Paf1/RNA polymerase II complex): S14
- PRDX1 (peroxiredoxin 1): S126
- PHF6 (PHD finger protein 6): S150
- ABCF1 (ATP binding cassette subfamily F member 1): S595
- RCN1 (reticulocalbin 1): S55
- HSP90AA1 (heat shock protein 90 alpha family class A member 1): S476
- RPS27A (ribosomal protein S27a): T55
- CALR (calreticulin): S195
- METAP2 (methionyl aminopeptidase 2): S60; S63
- EIF5B (eukaryotic translation initiation factor 5B): S66; S113
- LIMCH1 (LIM and calponin homology domains 1): S710
- VIM (vimentin): T202
- MYH10 (myosin heavy chain 10): S1013
- MAP4 (microtubule associated protein 4): S643
- PRPF40A (pre-mRNA processing factor 40A): S908; S911
- ZRANB2 (zinc finger RANBP2-type containing 2): S181
- ELP1 (elongator acetyltransferase complex subunit 1): S1174
- SPAG9 (sperm associated antigen 9): S935
- YARS1 (tyrosyl-tRNA synthetase 1): S386
- ANXA5 (annexin A5): S37
- WASHC2A (WASH complex subunit 2A): S375
- CHERP (calcium homeostasis endoplasmic reticulum protein): S815; S823
- SEPTIN9 (septin 9): S83
- LSM14A (LSM14A mRNA processing body assembly factor): S333
- SAMHD1 (SAM and HD domain containing deoxynucleoside triphosphate triphosphohydrolase 1): S533
- PRKAR2A (protein kinase cAMP-dependent type II regulatory subunit alpha): S80
- ARFGAP1 (ARF GTPase activating protein 1): S348; T350
- DCTN1 (dynactin subunit 1): S380
- ARHGDIA (Rho GDP dissociation inhibitor alpha): S24
- PRRC2A (proline rich coiled-coil 2A): S1089; S1092
- CLTC (clathrin heavy chain): S1494
- GAPVD1 (GTPase activating protein and VPS9 domains 1): S576
- EIF4EBP1 (eukaryotic translation initiation factor 4E binding protein 1): S112
- RBPMS (RNA binding protein, mRNA processing factor): S14
- DPF2 (double PHD fingers 2): S142
- CAST (calpastatin): S394; S456
- EIF3J (eukaryotic translation initiation factor 3 subunit J): S20
- ATP1A1 (ATPase Na+/K+ transporting subunit alpha 1): S217
- CPS1 (carbamoyl-phosphate synthase 1): S1090; S863; S1021
- PTGES3 (prostaglandin E synthase 3): S118
- ANXA2 (annexin A2): S127
- C1QBP (complement C1q binding protein): S201; S205
- RBM34 (RNA binding motif protein 34): S92
- SLC1A5 (solute carrier family 1 member 5): S311
- SUMO2 (small ubiquitin like modifier 2): S28
- NRDC (nardilysin convertase): S96
- SQSTM1 (sequestosome 1): S332
- PLA2G4A (phospholipase A2 group IVA): S454
- DNAJC21 (DnaJ heat shock protein family (Hsp40) member C21): S436
- OTUD4 (OTU deubiquitinase 4): S839
- EIF2S2 (eukaryotic translation initiation factor 2 subunit beta): S158
- LTBP1 (latent transforming growth factor beta binding protein 1): S1035
- GNB1 (G protein subunit beta 1): S31
- TJP1 (tight junction protein 1): S985
- LDHB (lactate dehydrogenase B): S44
- TOE1 (target of EGR1, exonuclease): S294
- XPO1 (exportin 1): S450
- TIMM44 (translocase of inner mitochondrial membrane 44): S193
- PRRC2B (proline rich coiled-coil 2B): S1136; S1139
- NKRF (NFKB repressing factor): S532
- CDC42EP4 (CDC42 effector protein 4): S239
- USO1 (USO1 vesicle transport factor): S952
- PDXDC1 (pyridoxal dependent decarboxylase domain containing 1): S627; S631; S688
- EEF1G (eukaryotic translation elongation factor 1 gamma): S304
- PHLDB2 (pleckstrin homology like domain family B member 2): S493
- SRPRB (SRP receptor subunit beta): S257
- NUCKS1 (nuclear casein kinase and cyclin dependent kinase substrate 1): S132
- WAPL (WAPL cohesin release factor): S459
- RIOK2 (RIO kinase 2): S332; S335; S412
- EIF4G1 (eukaryotic translation initiation factor 4 gamma 1): S1023
- HDGF (heparin binding growth factor): S239
- RIF1 (replication timing regulatory factor 1): S1693
- EDF1 (endothelial differentiation related factor 1): T10
- GRIPAP1 (GRIP1 associated protein 1): S635; S638
- HAX1 (HCLS1 associated protein X-1): S141; S144
- SLC4A1AP (solute carrier family 4 member 1 adaptor protein): S709
- APOO (apolipoprotein O): S44
- HNRNPU (heterogeneous nuclear ribonucleoprotein U): S59
- UCHL3 (ubiquitin C-terminal hydrolase L3): S128
- CKB (creatine kinase B): S163
- CALU (calumenin): S300
- HSPA4 (heat shock protein family A (Hsp70) member 4): S647
- PACSIN3 (protein kinase C and casein kinase substrate in neurons 3): S327; T324; T326
- CDV3 (CDV3 homolog): S8
- RPAP3 (RNA polymerase II associated protein 3): S507
- EIF3B (eukaryotic translation initiation factor 3 subunit B): S152; S164
- IMPDH2 (inosine monophosphate dehydrogenase 2): S508
- STRAP (serine/threonine kinase receptor associated protein): S348; S351
